# regulation of wound healing

Organism: Drosophila melanogaster
Source: Gene Ontology annotations
Aspect: biological process
Evidence codes: IMP mutant phenotype

Any process that modulates the rate, frequency, or extent of the series of events that restore integrity to a damaged tissue, following an injury.

Genes annotated directly (1):
- grh (grainy head): involved in, IMP PMID:21187384

Further genes annotated to more specific terms (18):
bsk Cad96Ca Cdc42 CG32066 dia Egfr foxo holn1 InR Mtl mTor Pkn Rac1 Rac2 Rho1 rl Rok sktl

Identifier: GO:0061041
Parent terms: is a regulation of response to wounding
Regulates: regulates wound healing
Child terms with annotated genes: negative regulation of wound healing (2); positive regulation of wound healing (14); regulation of wound healing, spreading of epidermal cells (3)
